Organism: Gallus gallus
Source: Gene Ontology annotations
Aspect: biological process
Evidence codes: IEA electronic annotation

Genes annotated directly (3):
- LPIN1 (lipin 1): involved in, IEA
- PLA2G10 (phospholipase A2 group X): involved in, IEA
- PLA2G5 (phospholipase A2 group V): involved in, IEA

Further genes annotated to more specific terms (11):
CEPT1, CHKA, ETNK1, ETNK2, HRASLS, NAAA, NAPEPLD, PCYT2, PISD, SELENOI, SELENOI2

GO term: phosphatidylethanolamine metabolic process
The chemical reactions and pathways involving phosphatidylethanolamine, any of a class of glycerophospholipids in which a phosphatidyl group is esterified to the hydroxyl group of ethanolamine. It is a major structural phospholipid in mammalian systems. It tends to be more abundant than phosphatidylcholine in the internal membranes of the cell and is an abundant component of prokaryotic membranes.
Identifier: GO:0046337
Synonyms: phosphatidylethanolamine metabolism
Parent terms: is a glycerophospholipid metabolic process
Child terms with annotated genes: phosphatidylethanolamine biosynthetic process (8); N-acylphosphatidylethanolamine metabolic process (3)
